Organism: Homo sapiens
Source: GenCC gene-disease validity submissions

Genes (1):
- KCNT1 (potassium sodium-activated channel subfamily T member 1): definitive (autosomal dominant, ClinGen) PMID:23086397 PMID:24029078

Disease: childhood-onset epilepsy syndrome
Identifier: MONDO:0020072
